TAX1BP1
Homo sapiens, Enrichr library BioPlex 2017

Set type: proteins that physically interact with the named protein or belong to its complex
Resource: http://bioplex.hms.harvard.edu/

Genes (14):
- RNF126 (ring finger protein 126)
- COP1 (COP1 E3 ubiquitin ligase)
- RNF115 (ring finger protein 115)
- KDELR1 (KDEL endoplasmic reticulum protein retention receptor 1)
- LDLRAD4 (low density lipoprotein receptor class A domain containing 4)
- TNFAIP3 (TNF alpha induced protein 3)
- FHL5 (four and a half LIM domains 5)
- LGALS8 (galectin 8)
- EMILIN1 (elastin microfibril interfacer 1)
- SLC5A12 (solute carrier family 5 member 12)
- REEP4 (receptor accessory protein 4)
- RABGEF1 (RAB guanine nucleotide exchange factor 1)
- DNAJC11 (DnaJ heat shock protein family (Hsp40) member C11)
- SLC22A23 (solute carrier family 22 member 23)
